microRNA set: Fc-gamma receptor signaling pathway (GO:0038094)
Species: Homo sapiens
Database: miEAA, GO Annotations indirect mature

microRNAs (3):
hsa-miR-1225-3p, hsa-miR-335-5p, hsa-miR-346
